Organism: Caenorhabditis elegans
Source: Gene Ontology annotations
Aspect: biological process
Evidence codes: IBA biological aspect of ancestor; IDA direct assay; IEA electronic annotation; IMP mutant phenotype

Genes annotated directly (3):
- cas-1 (Adenylyl cyclase-associated protein;C-CAP/cofactor C-like domain-containing protein): involved in, IMP PMID:22623720
- cas-2 (C-CAP/cofactor C-like domain-containing protein): involved in, IDA PMID:28696540
- lev-11 (Levamisole resistant protein 11;Tropomyosin;Tropomyosin isoforms a/b/d/f;Tropomyosin isoforms c/e): involved in, IDA PMID:11901171; IEA

Genes annotated directly: involved in, IEA (5):
- arx-7 (Actin-related protein 2/3 complex subunit 5)
- C46H11.3 (putative actin-related protein 2/3 complex subunit 5)
- gex-2 (Cytoplasmic FMR1-interacting protein homolog)
- R07G3.8 (CYRIA/CYRIB Rac1 binding domain-containing protein)
- unc-78 (Actin-interacting protein 1)

Genes annotated directly: involved in, IBA (4):
- dbn-1 (DreBriN 1/DreBriN-like (where Drebrin is from Developmentally REgulated BRaIN protein) family homolog)
- F54F2.7 (uncharacterized protein)
- T10D4.6 (SAM domain-containing protein)
- wsp-1 (CRIB domain-containing protein)

Further genes annotated to more specific terms (13):
add-1, cap-1, cap-2, daam-1, F53E2.2, fli-1, gsnl-1, mtpn-1, tmd-2, twf-2, unc-94, vab-19, viln-1

GO term: regulation of actin filament polymerization
Any process that modulates the frequency, rate or extent of the assembly of actin filaments by the addition of actin monomers to a filament.
Identifier: GO:0030833
Synonyms: regulation of actin polymerization
Parent terms: is a regulation of actin polymerization or depolymerization; is a regulation of protein polymerization
Regulates: regulates actin filament polymerization
Child terms with annotated genes: negative regulation of actin filament polymerization (11); positive regulation of actin filament polymerization (3); regulation of barbed-end actin filament capping (1)
